TRICLOCARBAN
Homo sapiens, DGIdb

Targets (7):
- TP53 (tumor protein p53): DTC
- SMAD3 (SMAD family member 3): DTC
- AR (androgen receptor): DTC
- PPARD (peroxisome proliferator activated receptor delta): DTC
- NLRP3 (NLR family pyrin domain containing 3): DTC
- RXRA (retinoid X receptor alpha): DTC
- HTT (huntingtin): DTC
